# J-RT3-T3-5

Organism: Homo sapiens
Source: Harmonizome dataset GDSC Cell Line Gene Expression Profiles
Set type: cell line
Association: gene-cell line associations by differential expression of gene across cell lines
Measurement: gene expression by microarray

disease: acute T cell leukemia (Cell Line Ontology, CLO_0006984)

High expression (428):
BAP1, VWF, CD1A, LIME1, GPR17, SIX6, CD1D, GTF2F1, PHF7, CD1C, LMBR1L, ALG12, PSPN, ZGPAT, STIM1, FYB1, SLIT1, MUS81, HTR7P1, PDE12, IFNA14, NARF, CCDC15, ZBED4, H3C11,
PCGF3, FAABTP, MACO1, SPATA1, SCNN1D, NFYA, SLC25A38, TTLL1, SRPK2, ANKMY1, NKX3-1, GOLGA1, ZAP70, CHD1, CD3D, LCK, GRK3, ARHGAP19, BRD8, ULK4, ASCL3, IP6K2, ACVR2B, VHL, ZNF764,
CDX4, EIF3F, PHF24, CD1E, CIAO3, TAL1, ZNF264, ZBTB17, GIMAP4, GNAQ, RPGR, CD7, LLGL1, MOCS1, RBMX2, ELOVL5, EDEM1, ITK, ZNF345, DHX30, LSM2, YPEL1, EPB41, TAT, FRS3,
SIRPG, MKI67, CBFA2T3, YJU2B, ZNF287, NOP53, KIF5A, SREK1IP1, ATG13, TBX4, DBN1, MAZ, HOXB1, LUC7L, DES, CD3E, TSHR, DAXX, CD2, MST1L, ACIN1, MXD3, POLR2A, THOC1, RBM15B,
PZP, ALDH1A2, ACTL7A, DGCR11, ACAP1, HCG18, DPF2, MTRF1L, H2AC13, BRD9, SOX4, IGFALS, PPEF2, ADA, ZNF32, GIMAP5, MYOG, NDST3, GHSR, CAPN10, XRCC1, HDAC6, RAD9A, CD1B, NKX3-2,
IL2, IFNAR2, ZNF134, NR5A1, PIAS4, SSRP1, ZNF669, NPHS2, CDT1, MAP3K19, MTA2, CLSPN, CDKL1, RUNX1, CHI3L2, MYCT1, CD3G, PRKAB1, LEF1, HTR1B, TTTY1, BRD1, SACM1L, CCR8, UBASH3A,
SPINK2, DPEP2, USP20, CACNB3, PPP4R2, MTMR3, LOC155060, DIP2A, DCAF1, DNMT3A, NXF1, BAHD1, MAP1A, EVL, CRP, MATN4, SH2D1A, CD84, LGALS9, MSL2, FAM120C, RAD54L2, SLC4A1, CTSG, PTCRA,
ENTPD4, RHOG, SNRNP200, ARHGAP33, ITIH4, P2RY4, SART1, IL2RG, RFPL3S, XYLB, CEP85, COL10A1, SATB1, ROCK1, FBXW4P1, ARPP21, KHDRBS1, PRM2, WDR76, MED12, NUCB2, CDKL2, GMFG, MAP2K5, RAP1GDS1,
VRK3, RNASEH2B, TSPAN7, TFIP11, PDE6B, ZNF576, NUP188, CXXC1, AGER, CCDC93, TYMS, CCNT1, ZBTB40, CDK5RAP3, GRIK1, DCP1A, MST1, SOCS7, SELP, FAM53B, MKS1, TAFAZZIN, RAD54L, DGKA, TCF7,
TROAP, CD8B, KIF15, IL17A, PCBP2, CCL11, LIN7B, ZBTB22, EIPR1, ZNF20, NOL12, THYN1, CARHSP1, GPBP1L1, EYA3, CEBPE, SEPTIN6, FANCG, TAF1C, CEP250, RPS15, GPR157, SHQ1, GZMA, DENND1C,
ZNF177, FLT4, DNAJC9, TBC1D2B, OR10H3, CASP2, ZNF408, MYB, CIZ1, CD6, ALDH8A1, GFRA1, C8A, ASB8, QRICH1, COG7, CKLF, TMEM39B, CYTH1, RFX1, DLG4, ATP8A2, SMARCD1, WDR6, PRKCH,
ICAM4, IKZF5, GNA15, APBB3, ZNF266, IGLC1, CD28, RAPSN, GPATCH8, MAGEL2, ARID1A, DDX25, CHUK, MKRN3, PARP16, COPS7B, POLH, PRPF6, DNTT, GTF2H4, NSD2, RHBDD3, CC2D1A, AGRP, CTSW,
OR3A1, POLM, PTPN7, FBXO46, RPL31, CTTNBP2NL, TAOK1, AIF1, POLDIP3, GZMH, ANP32B, SRF, ACD, ZSCAN2, OR2S2, CYP2A13, SAFB, TAS2R10, SERINC5, DOK2, TPO, ZNF701, GUCA2A, ZXDB, RPL37,
MSH5, KCTD13, SMG7, PBOV1, SPOCK3, SAP30L, ZNF500, KIAA1661, RAG1, CX3CR1, ZBP1, CEP63, DUX1, POM121, FOXJ2, ACOXL, CDK3, SORBS3, ING4, MRPL57, SLC13A2, SPRR2C, HIRIP3, KLHL26, EPHB6,
WRAP53, RNF130, CTCF, FLT1, TOP3A, SLC9A3, RPL15, PLCG1, FGF9, SF3B2, UIMC1, OGN, AOC3, MINAR1, CEP70, CD5, HIF1AN, PPARA, CD244, EXOG, IRF1, PMS2P1, TOP3B, LIG1, TESPA1,
PAFAH1B3, PIDD1, EXOC7, AKAP8L, PRKCQ, SIT1, KLF1, KCNAB3, LAT, BRPF1, TRAT1, UBN1, DCUN1D2, CADM4, NPHP4, ACTB, ASB7, ATP2A3, UGT2A1, BAHCC1, DHPS, RASGRP1, HDAC4, S100G, HOXC8,
RPL14, H3C1, PTPRCAP, BLM, SNAPC2, KLHDC4, ADAM7, PPP1R3A, SPACA1, IL9, DGKZ, ZNF749, TFDP2, IFNA6, SELL, CDK5RAP2, AKAP8, H3-4, ARHGEF15, CD247, PRKCA, TOX, TAF5, CACNB1, AP1G2,
ZNF304, TTF1, FAU

Low expression (112):
- EIF2B3 (eukaryotic translation initiation factor 2B subunit gamma)
- TNS3 (tensin 3)
- LAMC1 (laminin subunit gamma 1)
- ERI2 (ERI1 exoribonuclease family member 2)
- NR1D2 (nuclear receptor subfamily 1 group D member 2)
- SLC50A1 (solute carrier family 50 member 1)
- SEC22A (SEC22 homolog A, vesicle trafficking protein)
- ABCA11P (ATP binding cassette subfamily A member 11, pseudogene)
- RAP2A (RAP2A, member of RAS oncogene family)
- CYP51A1 (cytochrome P450 family 51 subfamily A member 1)
- HTATIP2 (HIV-1 Tat interactive protein 2)
- PTGS1 (prostaglandin-endoperoxide synthase 1)
- PON2 (paraoxonase 2)
- PSD3 (pleckstrin and Sec7 domain containing 3)
- H2BC12L (H2B clustered histone 12 like)
- PCYOX1 (prenylcysteine oxidase 1)
- PIK3R2 (phosphoinositide-3-kinase regulatory subunit 2)
- KLF10 (KLF transcription factor 10)
- BMP8B (bone morphogenetic protein 8b)
- DRC8 (dynein regulatory complex subunit 8)
- GOLIM4 (golgi integral membrane protein 4)
- STAT2 (signal transducer and activator of transcription 2)
- MCFD2 (multiple coagulation factor deficiency 2, ER cargo receptor complex subunit)
- H2BC9 (H2B clustered histone 9)
- HMOX1 (heme oxygenase 1)
- PPP1R3D (protein phosphatase 1 regulatory subunit 3D)
- ARSB (arylsulfatase B)
- DYNLT3 (dynein light chain Tctex-type 3)
- KCTD20 (potassium channel tetramerization domain containing 20)
- PHTF1 (putative homeodomain transcription factor 1)
- ETFA (electron transfer flavoprotein subunit alpha)
- KDELR2 (KDEL endoplasmic reticulum protein retention receptor 2)
- PSEN2 (presenilin 2)
- THUMPD2 (THUMP domain 2 tRNA and snRNA guanosine methyltransferase)
- MTMR11 (myotubularin related protein 11)
- NPEPPS (aminopeptidase puromycin sensitive)
- EPS8 (EGFR pathway substrate 8, signaling adaptor)
- SRBD1 (S1 RNA binding domain 1)
- DDI2 (DDI proteasomal shuttling factor 2)
- ADAM9 (ADAM metallopeptidase domain 9)
- STK4 (serine/threonine kinase 4)
- S100A11 (S100 calcium binding protein A11)
- ZNF674 (zinc finger protein 674)
- NECTIN2 (nectin cell adhesion molecule 2)
- PRRG2 (proline rich and Gla domain 2)
- SEC23B (SEC23 homolog B, COPII component)
- VPS54 (VPS54 subunit of GARP complex)
- P4HTM (prolyl 4-hydroxylase, transmembrane)
- CALM2 (calmodulin 2)
- NUAK1 (NUAK family kinase 1)
- SLC22A14 (solute carrier family 22 member 14)
- CAPN2 (calpain 2)
- SYNJ2BP (synaptojanin 2 binding protein)
- SGMS1 (sphingomyelin synthase 1)
- RAB1A (RAB1A, member RAS oncogene family)
- P4HA2 (prolyl 4-hydroxylase subunit alpha 2)
- SLC25A13 (solute carrier family 25 member 13)
- PAFAH1B1 (platelet activating factor acetylhydrolase 1b regulatory subunit 1)
- ZBTB38 (zinc finger and BTB domain containing 38)
- PER3 (period circadian regulator 3)
- IMPACT (impact RWD domain protein)
- SLC9A5 (solute carrier family 9 member A5)
- NSMF (NMDA receptor synaptonuclear signaling and neuronal migration factor)
- COL4A5 (collagen type IV alpha 5 chain)
- NID1 (nidogen 1)
- ATP5PD (ATP synthase peripheral stalk subunit d)
- GAS6 (growth arrest specific 6)
- NCKAP1 (NCK associated protein 1)
- NUDT6 (nudix hydrolase 6)
- ECPAS (Ecm29 proteasome adaptor and scaffold)
- ST7 (suppression of tumorigenicity 7)
- ZFR (zinc finger RNA binding protein)
- HS2ST1 (heparan sulfate 2-O-sulfotransferase 1)
- RC3H2 (ring finger and CCCH-type domains 2)
- H2BC12 (H2B clustered histone 12)
- CNOT4 (CCR4-NOT transcription complex subunit 4)
- PLOD2 (procollagen-lysine,2-oxoglutarate 5-dioxygenase 2)
- SERPINB1 (serpin family B member 1)
- ARHGEF10L (Rho guanine nucleotide exchange factor 10 like)
- BCL2L2 (BCL2 like 2)
- NFE2L2 (NFE2 like bZIP transcription factor 2)
- PRDX4 (peroxiredoxin 4)
- FPGT (fucose-1-phosphate guanylyltransferase)
- ATP6AP2 (ATPase H+ transporting accessory protein 2)
- HS3ST3A1 (heparan sulfate-glucosamine 3-sulfotransferase 3A1)
- ECI1 (enoyl-CoA delta isomerase 1)
- MSH2 (mutS homolog 2)
- AOX1 (aldehyde oxidase 1)
- CSTF3 (cleavage stimulation factor subunit 3)
- ERCC4 (ERCC excision repair 4, endonuclease catalytic subunit)
- S100A13 (S100 calcium binding protein A13)
- SNX16 (sorting nexin 16)
- UGCG (UDP-glucose ceramide glucosyltransferase)
- SERPINB6 (serpin family B member 6)
- TSPO (translocator protein)
- ZNF432 (zinc finger protein 432)
- RNF146 (ring finger protein 146)
- TSPAN31 (tetraspanin 31)
- UEVLD (UEV and lactate/malate dehyrogenase domains)
- SASH1 (SAM and SH3 domain containing 1)
- RIPK2 (receptor interacting serine/threonine kinase 2)
- ALDH7A1 (aldehyde dehydrogenase 7 family member A1)
- CAPZA2 (capping actin protein of muscle Z-line subunit alpha 2)
- ECHDC1 (ethylmalonyl-CoA decarboxylase 1)
- CEACAM6 (CEA cell adhesion molecule 6)
- EBNA1BP2 (EBNA1 binding protein 2)
- ATF7IP (activating transcription factor 7 interacting protein)
- CSNK1G3 (casein kinase 1 gamma 3)
- DSP (desmoplakin)
- DEPDC1 (DEP domain containing 1)
- GART (phosphoribosylglycinamide formyltransferase, phosphoribosylglycinamide synthetase, phosphoribosylaminoimidazole synthetase)
- AP3B1 (adaptor related protein complex 3 subunit beta 1)
